Disease: Odontogenic Myxoma
Species: Rattus norvegicus
Database: Rat Genome Database disease ontology annotations
Description: An uncommon benign odontogenic tumor arising from embryonic connective tissue associated with tooth formation. It is a slow-growing, expansile, painless, non-metastasizing, central tumor of jaws, chiefly the mandible.
Identifier: DOID:9005642
Parent terms: is a Myxoma; is a Odontogenic Tumors
Evidence codes: ISO sequence orthology

Genes annotated directly (1):
- Tp53 (tumor protein p53): ISO PMID:22011900
